Gene set: Mental retardation X-linked nonspecific
Species: Homo sapiens
Database: Enrichr library Rare Diseases GeneRIF Gene Lists
Set type: genes associated with a disease
Resource: https://www.ncbi.nlm.nih.gov/gene/about-generif

Genes (16):
ACSL4, ARX, ATRX, CDKL3, CDKL5, FMR1, GDI1, IL1RAPL1, MECP2, MRX81, NXF5, OPHN1, PHOX2A, SMS, UPF3B, VCX3A
